Organism: Schizosaccharomyces pombe
Source: Gene Ontology annotations
Aspect: molecular function
Evidence codes: IEA electronic annotation

Genes annotated directly: enables, IEA (33):
wrs1, slm5, yrs1, irs1, mse1, msk1, krs1, SPOM_SPAC24C9.09, msw1, rar1, nrs1, lrs1, prs1, dar2, vrs2, SPOM_SPCC576.06C, msm1, drs1, dia4, gus1, msf1, ism1, SPOM_SPAC29E6.06C, frs2, vrs1,
srs1, hrs1, SPOM_SPAC4G8.09, qrs1, ala1, SPOM_SPBC24C6.03, trs1, mrs1

Further genes annotated to more specific terms (2):
- frs1
- grs1

GO term: aminoacyl-tRNA ligase activity
Catalysis of the formation of aminoacyl-tRNA from ATP, amino acid, and tRNA with the release of diphosphate and AMP.
Identifier: GO:0004812
Synonyms: aminoacyl-tRNA synthetase activity
Parent terms: is a ligase activity, forming carbon-oxygen bonds; is a catalytic activity, acting on a tRNA
Child terms with annotated genes: alanine-tRNA ligase activity (1); arginine-tRNA ligase activity (1); aspartate-tRNA ligase activity (2); asparagine-tRNA ligase activity (2); cysteine-tRNA ligase activity (1); glutamate-tRNA ligase activity (2); glutamine-tRNA ligase activity (1); glycine-tRNA ligase activity (1); histidine-tRNA ligase activity (1); isoleucine-tRNA ligase activity (2); leucine-tRNA ligase activity (2); lysine-tRNA ligase activity (2); methionine-tRNA ligase activity (2); phenylalanine-tRNA ligase activity (3); proline-tRNA ligase activity (2); serine-tRNA ligase activity (2); threonine-tRNA ligase activity (2); tryptophan-tRNA ligase activity (2); tyrosine-tRNA ligase activity (2); valine-tRNA ligase activity (2)
